Set: EPHA10 human kinase ARCHS4 coexpression
Species: Homo sapiens
Database: Enrichr library ARCHS4 Kinases Coexp
Set type: genes whose expression correlates most with the named gene across public RNA-seq samples
Resource: http://amp.pharm.mssm.edu/archs4

Genes (299):
PSMD12P1 SFI1 TRH TCTN2 NPIPB4 LA16C-431H6.6 RP5-1132H15.3 ZNF347 SMIM10L2B RP11-157L10.1 IRF2BPL ZNF844 DPF1 TBC1D3I RP11-624J6.2 MEMO1 JAKMIP2 BRINP1 TMEM105 GKAP1 LRP8 PI4KAP1 NACAD PHB1P11 STPG2
MMP20 DNAAF6 TBR1 PAAF1 OR8S1 FIMP1 RP11-34P1.1 HAP1 ZC3HAV1L EIPR1 NOX4 H2BW2 RP11-732A19.1 LHX5 RBFA PCDHA9 LRMDA TIPE1 RP11-349G13.1 NLGN2 ADAMTS7 ZNF738 ALG14 CTD-2521M24.4 IMMT
AP000619.5 RAB28P5 RP11-15G8.1 RPL3P9 HNRNPA1P40 FBXL18 SEC14L4 RPSAP57 RP11-106D4.3 HERC2P8 ATP10B NSUN5P2 RPSAP6 RGS11 CCDC40 CEP112 PTGER4 CHIAP2 SPATA21 FN3K RP11-448G4.2 MYT1 GTF2IRD2P1 RUFY2 RP11-124L9.1
NDRG4 SLITRK1 ZSCAN18 NUBP1 KCTD1 PSG2 POU2F2 DPP6 RP11-384C12.1 RP13-585F24.1 AL121578.7 SLC9A4 SHROOM4 EXTL1 ARSD CA5A EPHA8 TMUB2 TCP10L3 TUBAP2 FAM216A KIF3A RGS12 C2orf92 MRPS17P1
KIAA2012 RP11-209M4.1 ZNF713 EFNA3 DNAJC24 PDZD7 ASB18 EYA1 EXD1 CELF3 RP11-544A12.5 SRCIN1 LIN7B RP11-270C12.3 LRP5L RFPL3S RP11-925D8.1 GPR35 KCNC1 RPL17P44 WDR86 RP11-546M4.1 GPC2 NAT10 CASTOR3P
COX18 ERICH1 TMEM42 TUBB8P2 HOXB4 ZNF213 PCDH17 ARHGEF4 DGKK STAG2 KCNK15 OR7A17 TMEM163 STMN4 TENM4 ACBD6 PACRGL LRRC4C BAZ2B TMEM179 ARMCX7P FRG2C RP1-313L4.4 RP11-212P7.1 GALR1
TTPAL CTD-2302E22.1 CCDC184 ZNF579 SCAI RP11-583F2.1 CNPY2 YPEL4 ZSCAN2 MTMR11 MAPT GJD2 PCDHB1 MEGF8 CBFA2T2 FBLN7 KIRREL3 SMPD3 CLUL1 RP11-111M22.2 RP11-266I3.1 PTH2 RP11-1348G14.1 GYS1 FBXW7
L3MBTL1 GUSBP3 XRN2 HERC2P5 AC079150.2 RP11-433O3.1 CCDC24 PLA2G4C RP11-347C12.1 CDC14A OR7E94P ANKRD62 RP11-462L8.2 ACSL6 DPY19L1P1 BCLAF3 PLGLB1 RP11-178C3.6 USHBP1 RNFT2 RBM25 PAK3 RPSAP7 RP11-325O24.5 FBLL1
CPT1C RPL7AP58 AC006509.7 KCNH8 NOP56P1 RP11-597K23.1 CASP16P DHX30 KIF6 ALG1L6P LL0XNC01-16G2.1 AC007347.1 GSTT4 DISP2 MBLAC1 SAMD14 MORN3 RP11-974F13.1 LHX1 FAM228B PNMA3 AMZ2P1 ZNF793 PCCA GPR153
TMPRSS11BNL FBXO22 MAB21L2 RBP1 BP-21201H5.1 EPB41L4A RPL31P15 RAX2 TTC3 DDX50P2 DYNC2I1 TMEM63C RGPD1 RP11-809N15.3 LIPH SCX RAB9B PPP4R4 DGCR8 OSBPL6 THAP12P2 DRC5 IQCK GFOD2 PSD2
PROB1 MGAT5B OLA1P2 AC009014.3 FAM86JP CABP4 GPR173 RP11-307A17.2 PALM MRNIP AC129778.2 ZNF23 KCNK3 SUMO2P20 CTB-159G17.3 BRD9P2 CATSPERG EPB41L1 SH2D6 CTR9 AC097713.5 SCAPER MCF2L2 ZSWIM5 ISLR2
APOBEC3D TUBB2B AC138517.4 KATNAL1 XXBAC-BPG32J3.22 SLIT1 GATD1 CEP97 HAGHL QPCTL UPF3B GDAP1L1 RP11-550C4.4 SPIN2A PHLDB3 SNF8 RILPL1 SBK1 RP11-272L13.4 MANEAL GNG4 ZNF224 WTIP TRIM73
